Dermatitis Atopic
Homo sapiens, miEAA, MNDR precursor

microRNAs (12):
hsa-mir-203a, hsa-mir-486-1, hsa-mir-371a, hsa-mir-663a, hsa-mir-1972-1, hsa-mir-451a, hsa-mir-1184-1, hsa-mir-124-2, hsa-mir-124-3, hsa-mir-151a, hsa-mir-664a, hsa-mir-509-1
